NKX2-5 (NK2 homeobox 5)
Homo sapiens, ChEA3 tissue library, colon

Content: genes co-expressed with the factor in samples of this tissue

Co-expressed genes (300):
BAMBI, GTF2IP5, OXR1, GNAT3, LRP8, RPL38P4, KCNB2, AD000091.3, RP11-496I2.5, AC000095.9, H2BC12L, CD36, CCDC187, IGFL2, TSPEAR, H2BC27P, GPR15, STOX1, KRT16, KLK7, RPS4X, MSX2, MBOAT2, NOTUM, S100A5,
TANC1, KRT85, MINDY2, P2RX6P, ZNRF3, AC007326.9, AXIN2, IFNA1, RP11-1378G18.1, EPHA1, DDX50, TMIE, H2BP1, RGS9BP, H2AC11, RIMBP3C, H2AC12, CR392000.1, RP11-667F9.1, GRHL3, EEF2, ANXA1, H1-2, RP11-659P15.2, EGFR,
EEF1G, RP11-565H13.3, RP11-342M1.7, GPER1, PALS2, DGCR5, H1-6, H1-4, RPL17P22, ADCK2, MIMS3P, RPL36AP15, RPS24, WDR45BP1, KRTAP12-1, WIPI2, PTPRU, RP11-85G20.2, LA16C-349E11.1, RP11-723O4.6, LL0XNC01-131B10.2, RP11-728K20.1, GLCE, H2AC7, PPA1,
TMA16P1, GTF2I, DNA2, TXLNA, H2BC12, SMAD7, RP11-439M15.1, RPSAP61, BEGAIN, RPLP0, H2BC5, MAN1A2, XPOTP1, H4C3, UBE3C, MEMO1P1, FZD7, NAPG, GXYLT1P3, MT4, PPM1AP1, ABCA3, CRISPLD2, BRF1, PTPRO,
H2BC17, EML5, RTN4R, VARS2, RPS18, CPOX, RP11-60C6.5, RP11-815J4.7, H3C2, IFNA13, LSM11, DPY19L1P2, TYSND1, H2AC13, MICU1, VMA21, H3C7, AC073850.6, RP11-638O6.1, RPL4, RPL32P29, RP11-355O1.7, PDIA4, XXYLT1, CD109,
EEF1GP1, LL0XNC01-221F2.2, IMPDH2, WDHD1, CDC14B, UBR7, TXNRD3, CASTOR2, FAM53A, H4C2, CCNB3, H2BC9, CAMSAP1, CAMK2N2, LA16C-60H5.7, IFNWP19, ZNF878, HABP4, FAM169A, SMKR1, APPL1, HSP90AA6P, PITHD1, ZNF184, LANCL1,
PLLP, PDE4B, GALNT11, FAM220A, H2AC18, GLS2, H2AC17, CBX8, RP11-863K10.4, RPL22L1, H3C10, CDCA7L, RP11-424C20.2, USP1, SUPV3L1, PSMC6, PRDM12, RP11-736N17.11, UXS1, NUP133, SOX8, RPSAP47, JAG2, NMNAT1P3, RPL26,
C1QL1, RNF187, CYCSP25, NDP, H2AC6, S100A2, SGPP1, SPTBN2, UNC5A, DUSP9, MAFA, H2AC25, RP11-53I6.1, YEATS4, TFAM, ALKBH5, SLC39A9, MAP6D1, ZNF74, PHKA1, EEF1A1P4, KIF11, EPOP, TCF19, KCNJ11,
TNPO3, AL021546.6, SIRT1, EEF1A1P9, CUL1, TRIP6, AK3P3, STAG1, ATF4P4, C1orf216, DENR, ICMT, TMEM43, SMARCD3, PCNAP3, RP11-411B10.8, CCSAP, PGM2, BTBD1, MEX3D, AC091654.7, DDX21, ID2, EDAR, MSH2,
EIF4BP7, SAR1A, HMGB3P6, ARID3C, CCDC126, EIF4B, RP11-371A22.1, TMEM64, PACC1, CCT6A, TSPAN33, ZNF286A, PTK7, CYTH3, ZNF204P, LIN54, RFC1, PMS2, TIGD3, NSMCE3, NUP205, RP11-1035H13.3, SLBP, RP11-423H2.1, PLK2,
FRMD8, LYRM1, PPIAP9, LGALS8, AIF1L, SUN1, ZNF12, MATCAP2, HEXIM2, RRN3, RPS4XP22, ULBP3, EEF1A1P1, RPS23P9, CTDSPL, RABEP1, AP000350.10, H3C6, C6orf15, FOXK1, VPS37D, IARS2, FANCM, C15orf62, HSF2BP,
DLGAP5, CLPSL2, POLR2B, STT3B, DIS3L, NTN3, RPL12, H2BC6, FYTTD1, LA16C-60G3.6, EXOC5, GNAZ, VPS41, TYW1B, ANLN, BEND3, BUD13P1, H3C1, SCCPDH, SLC39A6, PLEKHA8, CTC-518B2.8, WDR76, TCAF1, H3C4
